Organism: Dictyostelium discoideum
Source: Gene Ontology annotations
Aspect: biological process
Evidence codes: IBA biological aspect of ancestor

Genes annotated directly (1):
- psmE4 (proteasome activator complex subunit 4): involved in, IBA

GO term: proteasomal ubiquitin-independent protein catabolic process
The chemical reactions and pathways resulting in the breakdown of a protein or peptide by hydrolysis of its peptide bonds that is mediated by the proteasome but do not involve ubiquitin.
Identifier: GO:0010499
Parent terms: is a proteasomal protein catabolic process
